Gene set: pint
Organism: Homo sapiens
Source: Harmonizome dataset GeneRIF Biological Term Annotations
Set type: biological term
Association: gene-biological term associations from literature-supported statements describing functions of genes
Measurement: association by literature curation

Genes (7):
- IRF8 (interferon regulatory factor 8)
- SHH (sonic hedgehog signaling molecule)
- HSPB2 (heat shock protein family B (small) member 2)
- PIF1 (PIF1 5'-to-3' DNA helicase)
- TP53 (tumor protein p53)
- CFI (complement factor I)
- LINC-PINT (long independently transcribed non-coding RNA, p53 induced transcript)
